# molybdenum cofactor deficiency type A

Organism: Drosophila melanogaster
Source: Alliance of Genome Resources disease annotations
Evidence codes: IEA electronic annotation

A molybdenum cofactor deficiency that has material basis in homozygous or compound heterozygous mutation in the MOCS1 gene on chromosome 6p21.

Associated genes (1):
- Mocs1 (Molybdenum cofactor synthesis 1): implicated via orthology, IEA based on MOCS1 (Hsa), Mocs1 (Mmu)

Identifier: DOID:0111164
Synonyms: combined deficiency of sulfite oxidase, xanthine dehydrogenase and aldehyde oxidase type A; MOCODA; MOCOD type A; molybdenum cofactor deficiency, complementation group A; SULFITE OXIDASE DEFICIENCY DUE TO MOLYBDENUM COFACTOR DEFICIENCY TYPE A
Parent terms: is a molybdenum cofactor deficiency
